# HSF2 (heat shock transcription factor 2)

Organism: Homo sapiens
Source: ChEA3 tissue library, brain
Content: genes co-expressed with the factor in samples of this tissue

Co-expressed genes (300):
FMO7P OR5BJ1P CSNK1A1 RPS26P43 CNOT9 ZNF568 TMEM33 GPR148 MTND2P26 TBL1XR1 PCMTD2 UBA6 ANKRD10 ARID2 EIF4E BAG4 MTPAP BNIP3P18 SRSF3 TGFBR1 SYNE2 GNAI3 ZNF286A FNBP1L PTBP2
DDX5 WNK3 WTAP SRSF6 ZNF207 ETNK1 RP11-572P18.1 MARCHF7 BNIP3L TRA2A PCMTD1 ZNF117 SSBP2 EIF3E PHIP ADNP MDM4 THRAP3 LCOR SBNO1 KLHL28 ZNF292 MORF4L2 ZNF410 WSB1
SAR1A XRRA1 TMEM41B SOX11 TMPRSS11B RP11-123C21.2 CAPZA1 CAPZA2 RBMX PRRG4 CEP57 CYTIP TOB1 ZNF563 FAM117B MTCO1P15 TIA1 GBP6 ACVR2A PAN3 RRM1 PPP1CB ITGB3BP LTN1 LSM12
ZFHX4 TPTE2P2 CTD-2554C21.2 RP1-76C18.1 STMN1 MAPK1IP1L LDHAL6CP MTF2 TRMT11 ALPK1 GLYATL1 TMEM209 ZNF700 UBE2W ARRDC3 GGNBP1 THUMPD1 PAFAH1B2 PPP6R3 BZW1 KIAA0408 NUP107 RPL7 SKIDA1 PRPF40A
NFIB UGT1A1 DELEC1 MMADHC POTEM SLC23A1 EFCAB6 CASP2 LINC02898 COX6CP8 ARF6 ARHGAP15 MORF4L1 DDX3Y CBX5 NXNL2 SEC22B AP000866.1 THOC2 SLC25A36 SRP9 ARID1B RP11-157L3.11 OCLN UGT1A7
CLK1 TMEM184A POU5F2 BCLAF1 CHP1 TRIM59 HBP1 PSMB5 NREP RPL31P47 POGLUT1 SET NFIA IVNS1ABP INTS6 ORC4 C9orf72 DPYSL2 DCLRE1C SOX4 CXADR CPNE3 COPB1 NUP43 INSR
RBPJ AC131263.1 TMEM236 SLFN12L ATF2 C18orf54 RP5-967N21.7 TPH2 FDFT1 TNFRSF9 PSMA4 VTA1 MCTP2 TUBA1A CASP14 AASS PPP2R5E PAPOLA CFAP69 HIBCH EIF4BP4 AKAP13 CALM2 USP3 MCOLN3
BMS1P2 ACSM2A HNRNPH1 AKR1B15 RP11-98J23.2 MMS22L CLEC4C H3-3B HCAR1 LDHB NHSL1 MIER1 CACUL1 NIBAN3 YWHAZ CETN3 PGAP1 SLC22A25 ANKLE1 HTRA4 PDCD4 ZBTB10 RP4-635E18.9 ZNF542P ZNF518B
NEDD1 CENPK GPBP1 CHP2 GALR1 MARCHF6 RARS1 HSPE1-MOB4 EFCAB3 RARS2 MRPL42 SLC5A1 API5 KDM5B LCLAT1 GDI2 MARCKS TECRL ASZ1 UGT2A1 G3BP1 RP1-274L7.4 ZGRF1 DCAF13 TMEM256P2
KIF27 PIAS1 KAT6B RP11-500M8.7 IGDCC4 RFX3 SNRPGP10 SRSF10 EFNA5 TEX35 ASB4 WDR48 HTN1 ADAM3A ZFP42 RP11-153M7.3 DCUN1D4 POGZ CREB1 ZNF468 EIF4EP1 MRPL50 PRPF39 KIR3DX1 PCDHA4
BROX RP11-749H20.3 ACSM2B FOXG1 PUM2 TOP2A CWC22 TAF7 MRPS35P3 EIF1AY AP002962.1 PPIP5K2 PRDM14 SLC22A16 ADH4 SLC35F5 KMT2C EYS MOB1B SINHCAF ZNF644 RNF113B FBXO48 ZNF585A PGM3
ING3 ZNF286B PEX11B TRAPPC2 NUSAP1 XRCC5 TMEM105 DCAF16 RIMKLB DAAM1 CPN2 TASL CHD1 CKS2 AL365202.1 C2CD4A CCDC66 RP11-124L9.1 PYGO1 CBR4 ZNF785 TLK1 LYL1 SRGAP2C LRRC49
